Compounds and their targets, DrugCentral
Organism: Influenza A virus

amantadine: Matrix protein 2 (M; pEC50 6.18; unclassified)
amantadine: Matrix protein 2 (M; pKd 6.5; unclassified)
oseltamivir: Neuraminidase (P03471; pIC50 9.96; enzyme)
oseltamivir: Neuraminidase (Q6XV28; pIC50 7.82; enzyme)
peramivir: Neuraminidase (D5F1R0; pIC50 7.03; enzyme)
peramivir: Neuraminidase (P03471; pIC50 8.7; enzyme)
rimantadine: Matrix protein 2 (M; pKd 6.29; unclassified)
rimantadine: Matrix protein 2 (M; pKd 7.8; unclassified)
zanamivir: Neuraminidase (D5F1R0; pIC50 8.47; enzyme)
zanamivir: Neuraminidase (P03471; pIC50 8.76; enzyme)
zanamivir: Neuraminidase (Q6XV28; pIC50 7.64; enzyme)
